Organism: Homo sapiens
Source: Enrichr library Orphanet Augmented 2021
Set type: genes associated with a disease
Resource: http://www.orphadata.org/

Genes (101):
- ACVR2B (activin A receptor type 2B)
- ALG10B (ALG10 alpha-1,2-glucosyltransferase B)
- ARHGAP11B (Rho GTPase activating protein 11B)
- ATAD5 (ATPase family AAA domain containing 5)
- CCDC138 (coiled-coil domain containing 138)
- CCDC150 (coiled-coil domain containing 150)
- CEP152 (centrosomal protein 152)
- CEP295 (centrosomal protein 295)
- CEP43 (centrosomal protein 43)
- CEP78 (centrosomal protein 78)
- CEP83 (centrosomal protein 83)
- CHD7 (chromodomain helicase DNA binding protein 7)
- CHML (CHM like Rab escort protein)
- CHORDC1 (cysteine and histidine rich domain containing 1)
- CHRNA5 (cholinergic receptor nicotinic alpha 5 subunit)
- CHRNA7 (cholinergic receptor nicotinic alpha 7 subunit)
- CPSF6 (cleavage and polyadenylation specific factor 6)
- CTDSPL2 (CTD small phosphatase like 2)
- DCAF16 (DDB1 and CUL4 associated factor 16)
- DDX52 (DExD-box helicase 52)
- DNA2 (DNA replication helicase/nuclease 2)
- E2F5 (E2F transcription factor 5)
- ESCO2 (establishment of sister chromatid cohesion N-acetyltransferase 2)
- FANCD2 (FA complementation group D2)
- FBXO22 (F-box protein 22)
- FIRRM (FIGNL1 interacting regulator of recombination and mitosis)
- FLVCR1 (FLVCR choline and heme transporter 1)
- G2E3 (G2/M-phase specific E3 ubiquitin protein ligase)
- GEN1 (GEN1 structure-specific endonuclease)
- GSTCD (glutathione S-transferase C-terminal domain containing)
- GTF2H2 (general transcription factor IIH subunit 2)
- HAUS6 (HAUS augmin like complex subunit 6)
- HELLS (helicase, lymphoid specific)
- HNRNPU (heterogeneous nuclear ribonucleoprotein U)
- ICE2 (interactor of little elongation complex ELL subunit 2)
- IREB2 (iron responsive element binding protein 2)
- KIAA1958 (KIAA1958)
- KNL1 (kinetochore scaffold 1)
- KNOP1 (lysine rich nucleolar protein 1)
- KNTC1 (kinetochore associated 1)
- L2HGDH (L-2-hydroxyglutarate dehydrogenase)
- LCLAT1 (lysocardiolipin acyltransferase 1)
- LCORL (ligand dependent nuclear receptor corepressor like)
- LIN28A (lin-28 RNA binding posttranscriptional regulator A)
- MAPKAPK5 (MAPK activated protein kinase 5)
- MBTD1 (mbt domain containing 1)
- MCM8 (minichromosome maintenance 8 homologous recombination repair factor)
- MMS22L (MMS22 like, DNA repair protein)
- MPHOSPH9 (M-phase phosphoprotein 9)
- MRPL42 (mitochondrial ribosomal protein L42)
- MTBP (MDM2 binding protein)
- MTF2 (metal response element binding transcription factor 2)
- MTPAP (mitochondrial poly(A) polymerase)
- N4BP2 (NEDD4 binding protein 2)
- NAA25 (N-alpha-acetyltransferase 25, NatB auxiliary subunit)
- NANOG (Nanog homeobox)
- NR6A1 (nuclear receptor subfamily 6 group A member 1)
- NUP107 (nucleoporin 107)
- NUP155 (nucleoporin 155)
- ORC2 (origin recognition complex subunit 2)
- ORC4 (origin recognition complex subunit 4)
- ORC6 (origin recognition complex subunit 6)
- PAXIP1 (PAX interacting protein 1)
- PHIP (PHIP subunit of CUL4-Ring ligase complex)
- POU2F1 (POU class 2 homeobox 1)
- PUS7L (pseudouridine synthase 7 like)
- QTRT2 (queuine tRNA-ribosyltransferase accessory subunit 2)
- RBM28 (RNA binding motif protein 28)
- RNFT2 (ring finger protein, transmembrane 2)
- SCAI (suppressor of cancer cell invasion)
- SHPRH (SNF2 histone linker PHD RING helicase)
- SINHCAF (SIN3-HDAC complex associated factor)
- STRBP (spermatid perinuclear RNA binding protein)
- STXBP4 (syntaxin binding protein 4)
- SUZ12P1 (SUZ12 pseudogene 1)
- TRIM24 (tripartite motif containing 24)
- TTF2 (transcription termination factor 2)
- TUBGCP4 (tubulin gamma complex component 4)
- TYW5 (tRNA-yW synthesizing protein 5)
- U2SURP (U2 snRNP associated SURP domain containing)
- USP37 (ubiquitin specific peptidase 37)
- USP49 (ubiquitin specific peptidase 49)
- VASH2 (vasohibin 2)
- WDR12 (WD repeat domain 12)
- XRCC2 (X-ray repair cross complementing 2)
- ZBTB8B (zinc finger and BTB domain containing 8B)
- ZGRF1 (zinc finger GRF-type containing 1)
- ZNF121 (zinc finger protein 121)
- ZNF124 (zinc finger protein 124)
- ZNF195 (zinc finger protein 195)
- ZNF207 (zinc finger protein 207)
- ZNF431 (zinc finger protein 431)
- ZNF519 (zinc finger protein 519)
- ZNF620 (zinc finger protein 620)
- ZNF675 (zinc finger protein 675)
- ZNF678 (zinc finger protein 678)
- ZNF695 (zinc finger protein 695)
- ZNF714 (zinc finger protein 714)
- ZNF850 (zinc finger protein 850)
- ZNF891 (zinc finger protein 891)
- ZRANB3 (zinc finger RANBP2-type containing 3)

Set: Posterior column ataxia-retinitis pigmentosa syndrome ORPHA:88628
